Decreased Splenocyte Proliferation MP:0009335
Mus musculus, Enrichr library MGI Mammalian Phenotype Level 4 2024

Set type: genes associated with a phenotype
Resource: http://www.informatics.jax.org/

Genes (16):
Bmi1 Cbx2 Ccr2 Cd247 Chi3l1 Crlf2 Ctc1 Cxcl10 Il2 Mtor Ntan1 Prkcq Ticam1 Tlr2 Tlr7 Vdr
